# mitochondrial transmembrane transport

Organism: Schizosaccharomyces pombe
Source: Gene Ontology annotations
Aspect: biological process
Evidence codes: IBA biological aspect of ancestor; IEA electronic annotation; ISO sequence orthology; NAS non-traceable author statement; TAS traceable author statement

The process in which a solute is transported from one side of a membrane to the other into, out of or within a mitochondrion.

Genes annotated directly (5):
- fsf1 (sideroflexin Fsf1): involved in, IBA
- mtm1 (Mn(2+) ion transporter): involved in, IEA
- por1 (voltage-dependent anion channel protein): involved in, ISO; IBA
- SPOM_SPAP14E8.05C (uncharacterized protein): involved in, TAS PMID:25157825
- SPOM_SPBC365.16 (uncharacterized protein): involved in, NAS

Further genes annotated to more specific terms (27):
- hem25 (glycine transporter Hem25)
- hsp10 (protein Hsp10)
- mcp60 (protein Mcp60)
- mge1 (GrpE domain-containing chaperone mge1)
- mgr2 (protein Mgr2)
- mpc1 (protein mpc1)
- mpc2 (pyruvate transmembrane transporter Mpc2)
- ort1 (carboxylic acid transporter)
- pam17 (TIM23 translocase complex-associated motor subunit Pam17)
- ssc1 (chaperone Ssc1)
- tim14 (TIM23 translocase complex subunit Tim14)
- tim15 (TIM23 translocase complex subunit Tim15)
- tim16 (TIM23 translocase complex subunit Tim16)
- tim17 (TIM23 translocase complex subunit Tim17)
- tim21 (TIM23 translocase complex subunit Tim21)
- tim23 (TIM23 translocase complex subunit Tim23)
- tim44 (TIM23 translocase complex subunit Tim44)
- tim50 (TIM23 translocase complex subunit Tim50)
- tom20 (TOM complex subunit Tom20)
- tom22 (TOM complex subunit Tom22)
- tom40 (TOM complex subunit Tom40)
- tom5 (TOM complex subunit Tom5)
- tom6 (uncharacterized protein)
- tom7 (mitochondrial TOM complex subunit Tom7)
- tom70 (TOM complex subunit Tom70)
- xdj1 (DNAJ protein Xdj1)
- ymc1 (transporter Ymc1)

Identifier: GO:1990542
Parent terms: is a mitochondrial transport; is a transmembrane transport
Child terms with annotated genes: import into the mitochondrion (27); mitochondrial L-ornithine transmembrane transport (2)
